Organism: Homo sapiens
Source: HGNC gene groups

Members (3):
- NR1I2
- VDR (vitamin D receptor)
- NR1I3

Gene group: Nuclear receptor subfamily 1 group I (NR1I)
Identifier: HGNC group 2084
Parent terms: subgroup of Nuclear hormone receptors (NR)
